Organism: Homo sapiens
Source: Harmonizome dataset Pathway Commons Protein-Protein Interactions
Set type: interacting protein
Association: protein-protein associations from low-throughput or high-throughput protein-protein interaction data
Measurement: association by data aggregation

Genes (5):
- MDFI (MyoD family inhibitor)
- RFX6 (regulatory factor X6)
- NRF1 (nuclear respiratory factor 1)
- RFX1 (regulatory factor X1)
- RFX4 (regulatory factor X4)

Set: RFX2
regulatory factor X, 2 (influences HLA class II expression). This gene is a member of the regulatory factor X gene family, which encodes transcription factors that contain a highly-conserved winged helix DNA binding domain. The protein encoded by this gene is structurally related to regulatory factors X1, X3, X4, and X5. It is a transcriptional activator that can bind DNA as a monomer or as a heterodimer with other RFX family members. This protein can bind to cis elements in the promoter of the IL-5 receptor alpha gene. Two transcript variants encoding different isoforms have been described for this gene, and both variants utilize alternative polyadenylation sites. [provided by RefSeq, Jul 2008] (NCBI Entrez Gene Database, 5990)
Link: http://www.ncbi.nlm.nih.gov/gene/5990
